Organism: Homo sapiens
Source: DSigDB
Evidence: kinase inhibitor profiling, Roche panel

Targets (2):
- CDC7 (cell division cycle 7): Ki 12.5893 nM
- CLK4 (CDC like kinase 4): Ki 12.5893 nM

Compound: Kinome_905
